SP8 (Sp8 transcription factor)
Homo sapiens, ChEA3 tissue library, prostate

Content: genes co-expressed with the factor in samples of this tissue

Co-expressed genes (300):
ACP3, SATB1, SLC12A2, NEFH, PARM1, CD38, KIF13B, IL1R1, SPOCK1, AZGP1, ELAPOR1, ZNF827, SLC15A2, GCNT2, GNE, TSC22D3, SH3BGRL2, SLC22A17, CDC50B, SLC2A10, CHRM1, CPE, TMPRSS2, KBTBD11, ARHGAP36,
GAS1, CSGALNACT1, LSAMP, SLC45A3, TMEM121B, DUSP1, STON1, PCYOX1, ANTXR2, TMEM220, PPM1H, EPHB6, CUX2, PRDM8, CRYBG1, STXBP6, SLC22A23, BCL2L2, TRIM2, ANGPT1, KLK3, TMEM178B, IGFBP5, GPD1L, KIF5C,
CRACR2A, FAM135A, EPHX2, NOVA2, DACH1, SPOCK3, ZNF532, KLK2, TMEM252, SLC22A10, PMEPA1, TGOLN2, SMAD4, ZFP36L2, NSUN7, OR4F2P, OR9A1P, KLK11, NUDT4, ADAMTS6, THSD4, ZNF395, KANK1, ACSS1, GK5,
AC005336.5, SORBS2, UBE2J1, TMEM63A, RP11-294C11.8, CPXM1, XBP1, MSMB, RBM47, STEAP4, NIPAL3, RCAN3, CDC42EP5, MAP3K5, LRATD1, WNT5B, MYLK, CPAMD8, FOS, FBXO32, GREB1, GALNT17, JUN, TSC22D1, LRRC26,
BCAS1, HOXA13, CYTH1, ZBTB4, PDZRN3, DDX17, SPRY1, MAOB, TAGLN, GRK3, BCAM, HERPUD1, KRT15, PBOV1, ACTG2, CREB3L2, DPY19L3, ITPKB, VPS36, CADM4, SAMM50P1, CNTN3, TSPAN6, SLC44A4, DPP4,
PGM3, RDH11, FOXA1, VSTM2L, SOX9, EDN3, JUNB, CDH26, CSRP1, DACT2, NECTIN2, FAM120B, AGTR1, FZD1, DIXDC1, ATXN1, SEMA4C, FAM13C, ROBO1, KDM5D, ZNF761, BTG2, COG3, CPED1, NFIB,
KLF9, LRIG1, BEND4, CD302, NKX3-1, ROR2, WNK2, ARID1B, MTMR3, TMEM87B, SYNPO2, RHOB, PGM5, FGFR2, SORL1, ATP8B1, IL20RA, VIPR1, KCNN4, SEC14L2, SYTL4, CRY2, SLC17A5, CPNE4, PTPRN2,
LPAR6, HGD, NDRG1, MYH11, PJA2, NUMA1, COG5, SLC39A6, SLC7A2, ENTPD5, ESRRG, UNC5D, RAB27B, FBXL8, NUCB1, PPP1R1B, C9orf152, BMPR1A, ALDH7A1, ATP2C1, GSAP, CACNA2D1, MAML2, NWD1, AXIN2,
KLF3, ALDH1A2, ZSCAN18, TNS1, DUSP16, TMEM79, SPARCL1, ENTPD4, SCARB2, GLIPR2, MCF2L, SOD3, UTRN, ZNF875, SH3YL1, SLC35A1, AFDN, TCIM, TOB2, MTMR10, IKZF2, CDH22, ZHX2, NPNT, ZFP36,
RBL2, RREB1, CCDC149, EMILIN1, EML5, UHRF2, TFDP2, MAF, PLXNB1, TSPYL5, SSTR1, SLC25A42, SIK2, MLLT6, LFNG, CD46, CHRDL1, COL9A1, ELK4, SLC23A2, ZKSCAN1, RSPH3, MTUS1, FARP1, PDE3B,
CHRNA2, ERBB3, DNAJA4, PTN, SLC27A1, DMRTA1, HES1, ABAT, GPRASP1, VMAC, ZNF704, MYOCD, ZBTB20, FZD4, PABPC1L2B, ADGRA2, TPM1, PARVA, ZNF587, ANO7, PLCZ1, JPH4, KLF4, SHC2, IGHVII-33-1,
GNAQ, PDE8B, FNIP2, MPPED2, RP11-1023L17.2, FURIN, RNF150, NOTCH2, NR2F1, PM20D2, CICP14, AC171558.2, GGA2, SPDEF, FLNA, LPP, PRSS8, HOMER2, MPDZ, ZNF516, STAT6, SYT7, GULOP, BCL2, NIBAN1
